# cytoplasmic translational initiation

Organism: Gallus gallus
Source: Gene Ontology annotations
Aspect: biological process
Evidence codes: IBA biological aspect of ancestor; IEA electronic annotation; ISS sequence or structural similarity

The process preceding formation of the peptide bond between the first two amino acids of a protein in the cytoplasm. This includes the formation of a complex of the ribosome, mRNA or circRNA, and an initiation complex that contains the first aminoacyl-tRNA.

Genes annotated directly (2):
- EIF2S3 (eukaryotic translation initiation factor 2 subunit gamma): involved in, ISS PMID:31836389
- EIF4A2 (eukaryotic translation initiation factor 4A2): involved in, IBA

Genes annotated directly: involved in, IEA (14):
DENR, EIF2B1, EIF2B2, EIF2B5, EIF3A, EIF3B, EIF3D, EIF3E, EIF3F, EIF3G, EIF3H, EIF3J, EIF3K, EIF3L

Genes annotated directly: involved in, IBA; IEA (4):
- EIF2B3 (eukaryotic translation initiation factor 2B subunit gamma)
- EIF2B4 (eukaryotic translation initiation factor 2B subunit delta)
- EIF3I (eukaryotic translation initiation factor 3 subunit I)
- EIF3M (eukaryotic translation initiation factor 3 subunit M)

Further genes annotated to more specific terms (5):
- DHX29 (DExH-box helicase 29)
- EIF2D (eukaryotic translation initiation factor 2D)
- MCTS1 (MCTS1, re-initiation and release factor)
- MIF4GD (MIF4G domain containing)
- MTIF2 (mitochondrial translational initiation factor 2)

Identifier: GO:0002183
Parent terms: is a translational initiation; part of cytoplasmic translation
Child terms with annotated genes: formation of translation preinitiation complex (4); formation of cytoplasmic translation initiation complex (12); translation reinitiation (3); cap-dependent translational initiation (2)
